# classical Lewy body

Organism: Canis lupus familiaris
Source: Gene Ontology annotations
Aspect: cellular component
Evidence codes: IEA electronic annotation

Cytoplasmic inclusion, 5 to 15 micrometers in diameter, with a dense core surrounded by a halo of 10 to 20 nm wide radially oriented alpha-synuclein fibrils.

Genes annotated directly (1):
- FBXO7 (F-box protein 7): located in, IEA

Identifier: GO:0097414
Parent terms: is a Lewy body
